ZNF280B
Homo sapiens, Harmonizome dataset Pathway Commons Protein-Protein Interactions

zinc finger protein 280B. The protein encoded by this gene is a transcription factor that upregulates expression of MDM2, which negatively regulates p53 expression. This gene is highly expressed in prostate cancer cells, which leads to a reduction in p53 levels and an increase in growth of the cancer cells. Several transcript variants have been found for this gene, but only one of them is protein-coding. [provided by RefSeq, Jan 2015] (NCBI Entrez Gene Database, 140883)

Link: http://www.ncbi.nlm.nih.gov/gene/140883
Set type: interacting protein
Association: protein-protein associations from low-throughput or high-throughput protein-protein interaction data
Measurement: association by data aggregation

Genes (3):
- ELAVL1 (ELAV like RNA binding protein 1)
- PAXIP1 (PAX interacting protein 1)
- NRF1 (nuclear respiratory factor 1)
